IRS1
Homo sapiens, Harmonizome dataset Hub Proteins Protein-Protein Interactions

insulin receptor substrate 1. This gene encodes a protein which is phosphorylated by insulin receptor tyrosine kinase. Mutations in this gene are associated with type II diabetes and susceptibility to insulin resistance. [provided by RefSeq, Nov 2009] (NCBI Entrez Gene Database, 3667)

Link: http://www.ncbi.nlm.nih.gov/gene/3667
Set type: hub protein
Association: protein-hub protein associations from aggregated protein-protein interaction data
Measurement: association by data aggregation

Genes (153):
AFF3, AKT1, ALK, AP3S1, ATP2A1, ATP2A2, ATP2A3, ATR, BCL2, BCL2L1, BCR, CAND1, CAV1, CAVIN2, CBLB, CDH1, CDK1, CDK2, CHUK, CNOT9, CRK, CSF1R, CSNK2A1, CSNK2A2, CSNK2B,
CTNNB1, CTNND1, DDR1, EGFR, EIF2AK2, EPHA2, ERBB2, ESR1, FER, FES, FLOT2, FYN, GAST, GH1, GHR, GNB2, GRB10, GRB14, GRB2, GRIN1, GRIN2B, GRK2, GSK3B, H1-0, HDAC2,
HNRNPU, HSP90AB1, HSPA8, IGF1R, IKBKB, IKBKG, IL4R, INSR, IPO8, IPO9, IRS1, IRS2, ITGB2, ITGB3, JAK1, JAK2, JAK3, KHDRBS1, LYN, MAPK1, MAPK10, MAPK14, MAPK3, MAPK8, MAPK9,
MTOR, NCK1, NCK2, NISCH, NPM1, NTRK1, NTRK2, PDPK1, PHB1, PHIP, PIK3CA, PIK3CB, PIK3CD, PIK3CG, PIK3R1, PIK3R2, PIK3R3, PIK3R5, PLK1, POLDIP3, PPFIBP1, PPP2R1A, PRKCA, PRKCB, PRKCD,
PRKCE, PRKCG, PRKCQ, PRKCZ, PRKDC, PTK2, PTPN1, PTPN11, PTPRA, PTPRC, PTPRF, RAB6B, RAD51, RAN, RARS1, RBP1, RET, RFC3, ROCK1, ROCK2, RPLP0, RPN2, RPS3, RPS6KA1, RPS6KA3,
RPS6KB1, RPTOR, SCML2, SFN, SHC1, SIK1, SIK2, SMAD3, SND1, SOCS1, SOCS2, SOCS3, SOCS4, SOCS6, SOCS7, TP53BP2, TUB, TYK2, UBC, UBTF, UNG, VIM, YBX1, YWHAB, YWHAE,
YWHAG, YWHAH, YWHAZ
